# pexophagy

Organism: Canis lupus familiaris
Source: Gene Ontology annotations
Aspect: biological process
Evidence codes: IBA biological aspect of ancestor; IEA electronic annotation

The selective autophagy process in which a peroxisome is degraded by macroautophagy.

Genes annotated directly: involved in, IEA (4):
ATM, PJVK, ACBD5, PEX2

Genes annotated directly: involved in, IBA (8):
- WIPI1 (WD repeat domain, phosphoinositide interacting 1)
- ATG2B (autophagy related 2B)
- ATG2A (autophagy related 2A)
- PIK3R4 (phosphoinositide-3-kinase regulatory subunit 4)
- PIK3C3 (phosphatidylinositol 3-kinase catalytic subunit type 3)
- RB1CC1 (RB1 inducible coiled-coil 1)
- WIPI2 (WD repeat domain, phosphoinositide interacting 2)
- WDR45B (WD repeat domain 45B)

Identifier: GO:0000425
Synonyms: macropexophagy
Parent terms: is a macroautophagy; is a autophagy of peroxisome
